Organism: Homo sapiens
Source: ChEA3 tissue library, prostate
Content: genes co-expressed with the factor in samples of this tissue

Co-expressed genes (300):
CCDC134, KLHDC10, ADAM11, HIRA, PHB2, PEX5, BLTP3A, AC006449.1, AC006449.2, BLTP2, EIF4B, RP11-20I23.3, EDC3, SOCS7, TEF, RPL3, RTL6, C10orf62, RPL23A, FAM168A, UNC119B, SLC25A15, SSR4P1, RAD51L3-RFFL, DCAF7,
NEK8, PIP4K2B, FAM53B, MAGED4, RHOQP2, SPDYE22P, AQP4, SERBP1P1, ENO1P4, DNAJC14, RPL3P7, RPL7AP14, TPMTP1, SLC25A52, NEK9, EEF1G, GPR107, PAN2, RSL24D1P1, NPM1P14, FCGR2A, RPL27A, RPL21, ZBED4, INPP5J,
RP5-875O13.7, AC097533.1, RPL21P12, ERLN, U91328.2, ZNF736P8Y, AC115617.2, CH507-42P11.1, TUBBP2, SUMF2, GANAB, RP11-385M4.3, RBMX, MTND6P2, RP11-403B2.3, RPL37P2, PAICSP4, CTD-2192J16.24, ZBTB42, EIF1AXP2, SNHG32, RP11-514O12.4, RPL4, CDKN1B, BORCS6,
KRT18P64, RP11-1094M14.7, MED22, TMEM106C, RP11-249L21.4, ABHD13, HINT3, HES7, USP22, FOXO3B, RP11-302B13.5, FTH1P21, IL6STP1, TBC1D13, COPA, AP5B1, WBP1L, ARF3, RCC1L, PMS2P4, PFKM, RP11-1217F2.9, AL021546.6, ABC13-47656900H15.1, SLAIN1,
NDUFS7, RPA1, RETN, DUXA, YY1, PNRC2P1, CBX6, KRT18P62, MBTPS1, ASB13, CCR10, EEF2, USP5, CD300LF, UBAC2, RP1-102E24.1, TSLIG3B, RBM15B, RP11-157G21.2, MTND4LP30, PSKH1, NCAPD2, SALL4P7, AL590762.11, RPLP0,
CMTM4, HNRNPL, ANKK1, RPL7A, NPAS4, TMEM164, SURF1, KCTD2, HSD17B1P1, SCAND3, BTBD2, AC037459.4, CSKMT, BAZ2A, KLF15, KRT89P, GLYR1, DENND1C, GID8, DNAJC5, ZSCAN2, ZBED10P, FSD2, CTC1, MRPL49,
SLC51B, TIMELESS, GNS, SDHC, RP11-570P14.1, FTLP3, RP11-438J1.1, ZGPAT, RPL17, EID2, FOXRED1, TBCC, NLRX1, SF3A1, EIF4A1, RP11-1099M24.7, AGPAT3, INTS5, ELK1, TRO, KDM5C, ADIPOR2, CS, CCAR2, VPS18,
POLDIP3, CLDN9, GOLGA6L17P, SBF1, CBX5, NAT14, HNRNPA0, RP11-701H24.9, FAN1, PIGS, UBFD1, FBXO10, CH507-9B2.1, SMG5, AREL1, ITGB1BP2, ALKBH5, WAS, CELSR1, RPS2, MEGF8, RPL41, TCAF1P1, TMEM107, DNAJC22,
MYO1A, CHTF8, EFNA2, RPS3, REPIN1, DHX40, ARHGAP35, SPPL2B, PTPA, ZNF664, FEM1B, STARD3, SPATA20, BMF, DAGLA, TUT1, GP1BA, ZNF778, WDR81, ICAM5, USF2, FBXW2, LDHB, ATXN7L3B, DNAAF2,
GLE1, DYNLL2, PI4KA, TBCEL, DCAF11, RPL23, AP3S2, WRAP53, HNRNPA1, SHMT2, PMS2P10, CALM3, SUPT5H, ALDH18A1, RP11-761N21.2, FBXO41, PPFIA3, TP53, TBL1X, CA11, TASL, AIF1L, C22orf15, KLHDC3, CCNT1,
HBZ, EID2B, RCBTB1, BCL2L13, NDUFV1, GCHFR, CNTROB, EIF4H, AC009065.1, ASIC1, SAGE1, ORMDL3, TAOK2, PPIAP3, RANBP1, NIPSNAP1, DCAF12, IPO8, PRELID1P1, ACBD4, PCNX3, YTHDF1, STK11, AC004754.3, PPP1CC,
CTD-3092A11.1, GCN1, MIEF1, SMARCD2, CDC5L, CH17-296N19.1, LGALS2, MAGEA3, SNAP47, PXMP2, CUL7, ZBTB39, PACSIN1, MAGEA6, FCGBP, MEX3B, DNAL4, RAP1GAP2, PRRG2, TOP3A, ARHGAP19, ARHGEF37, GEMIN4, ESYT1, LETMD1

Transcription factor: ZNF740 (zinc finger protein 740)
